Organism: Caenorhabditis elegans
Source: Gene Ontology annotations
Aspect: molecular function
Evidence codes: IEA electronic annotation

Genes annotated directly (1):
- C26D10.3 (Pyridine nucleotide-disulfide oxidoreductase domain-containing protein 1): enables, IEA

Further genes annotated to more specific terms (2):
- F39B2.3 (15-oxoprostaglandin 13-reductase)
- rad-8 (Reticulon-4-interacting protein 1, mitochondrial)

GO term: NADPH dehydrogenase activity
Catalysis of the reaction: NADPH + H+ + acceptor = NADP+ + reduced acceptor.
Identifier: GO:0003959
Parent terms: is a oxidoreductase activity, acting on NAD(P)H
Child terms with annotated genes: quinone reductase (NADPH) activity (1); NADPH dehydrogenase (quinone) activity (1)
